Organism: Homo sapiens
Source: Alliance of Genome Resources disease annotations
Evidence codes: IAGP association of genotype and phenotype

Associated genes (1):
- RPS15A (ribosomal protein S15a): implicated, IAGP

Disease: Diamond-Blackfan anemia 20
A Diamond-Blackfan anemia that has material basis in heterozygous mutation in the RPS15A gene on chromosome 16p12.3.
Identifier: DOID:0111891
Synonyms: DBA20; RPS15A-related Diamond-Blackfan anemia
Parent terms: is a autosomal dominant disease; is a Diamond-Blackfan anemia
